GO Biological Process Annotations 2015
Organism: Homo sapiens
Source: Harmonizome

malonyl-coa biosynthetic process: ACACA, ACACB
  The chemical reactions and pathways resulting in the formation of malonyl-CoA, the S-malonyl derivative of coenzyme A. (Gene Ontology, GO_2001295)
l-arginine transport: SLC11A1, SLC7A2
  The directed movement of a L-arginine into, out of or within a cell, or between cells, by means of some agent such as a transporter or pore. (Gene Ontology, GO_1902023)
glycolate catabolic process: HAO1
  The chemical reactions and pathways resulting in the breakdown of glycolate, the anion of hydroxyethanoic acid (glycolic acid). (Gene Ontology, GO_0046296)
detection of cell density: SMO
  The series of events in which information about the density of cells in a population is received and converted into a molecular signal. (Gene Ontology, GO_0060245)
sequestering of tgfbeta in extracellular matrix: FBN1, FBN2, LTBP1
  Confining TGFbeta to the extracellular matrix (ECM) such that it is separated from other components of the signaling pathway, including its cell surface receptor. TGFbeta is secreted as part of a latent complex that is targeted to the extracellular matrix through latent-TGFbeta-binding protein (LTBP)-mediated association with matrix proteins. (Gene Ontology, GO_0035583)
embryonic nail plate morphogenesis: FZD6, MSX1, MSX2
  The process, occurring in the embryo, by which the anatomical structures of a nail plate are generated and organized. The nail plate is the hard and translucent portion of the nail, composed of keratin, and serves to protect the tips of digits. (Gene Ontology, GO_0035880)
multicellular organismal protein catabolic process: ACE, ACE2, ENPEP, P2RX7
  The chemical reactions and pathways resulting in the breakdown of a protein in a multicellular organism, occurring at the tissue, organ, or organismal level. (Gene Ontology, GO_0044254)
glycyl-trna aminoacylation: GARS1
  The process of coupling glycine to glycyl-tRNA, catalyzed by glycyl-tRNA synthetase. In tRNA aminoacylation, the amino acid is first activated by linkage to AMP and then transferred to either the 2'- or the 3'-hydroxyl group of the 3'-adenosine residue of the tRNA. (Gene Ontology, GO_0006426)
mitochondrial protein catabolic process: BNIP3, BNIP3L, SPATA18
  The chemical reactions and pathways resulting in the breakdown of a mitochondrial protein. This process is necessary to maintain the healthy state of mitochondria and is thought to occur via the induction of an intramitochondrial lysosome-like organelle that acts to eliminate the damaged oxidised mitochondrial proteins without destroying the mitochondrial structure. (Gene Ontology, GO_0035694)
positive regulation of t cell anergy: CBLB, CD3E, FOXP3, ITCH
  Any process that activates or increases the frequency, rate, or extent of T cell anergy. (Gene Ontology, GO_0002669)
zonula adherens maintenance: CAMSAP3, KIFC3, PLEKHA7
  Maintaining the zonula adherens junction, the cell-cell adherens junction formed near the apex of epithelial cells. (Gene Ontology, GO_0045218)
negative regulation of thymocyte aggregation: BMP4, ERBB2, IHH
  Any process that stops, prevents or reduces the frequency, rate or extent of thymocyte aggregation. (Gene Ontology, GO_2000399)
exosomal secretion: COPS5, RAB11A, RAB27A, STEAP3
  The process whereby a membrane-bounded vesicle are released into the extracellular region by fusion of the limiting endosomal membrane of a multivesicular body with the plasma membrane. (Gene Ontology, GO_1990182)
nuclear pore localization: NDC1
  Any process in which nuclear pores are transported to, or maintained in, a specific location. (Gene Ontology, GO_0051664)
pyrimidine nucleotide salvage: UCK1, UCK2, UCKL1, UPP1, UPP2
  Any process which produces a pyrimidine nucleotide from derivatives of it, without de novo synthesis. (Gene Ontology, GO_0032262)
cellular response to vitamin b1: MDM2
  Any process that results in a change in state or activity of a cell (in terms of movement, secretion, enzyme production, gene expression, etc.) as a result of a vitamin B1 stimulus. (Gene Ontology, GO_0071301)
negative regulation of translational elongation: CPEB2, CPEB3, SRP9
  Any process that stops, prevents, or reduces the frequency, rate or extent of translational elongation. (Gene Ontology, GO_0045900)
fatty acid elongation, polyunsaturated fatty acid: ELOVL2, ELOVL3, ELOVL5, ELOVL7
  Elongation of a fatty acid chain into which two or more C-C double bonds have been introduced. (Gene Ontology, GO_0034626)
planar cell polarity pathway involved in axis elongation: MAGI2, VANGL2
  The series of molecular signals initiated by binding of a Wnt protein to a receptor on the surface of the target cell where activated receptors signal to modulate cytoskeletal elements and control cell polarity that contributes to axis elongation. (Gene Ontology, GO_0003402)
negative regulation of convergent extension involved in axis elongation: NKD1
  Any process that stops, prevents or reduces the frequency, rate or extent of convergent extension involved in axis elongation. (Gene Ontology, GO_1901233)
lysosomal membrane organization: MT3
  A process that is carried out at the cellular level which results in the assembly, arrangement of constituent parts, or disassembly of a lysosomal membrane. A lysosomal membrane is the lipid bilayer surrounding the lysosome and separating its contents from the cell cytoplasm. (Gene Ontology, GO_0097212)
epithelial cell proliferation involved in mammary gland duct elongation: AREG, ESR1, MED1, TFAP2C, WNT5A
  The multiplication or reproduction of mammary gland branch epithelial cells, resulting in the elongation of the branch. The mammary gland branch differs from the bud in that it is not the initial curved portion of the outgrowth. (Gene Ontology, GO_0060750)
positive regulation of transcription of nuclear large rrna transcript from rna polymerase i promoter: NOL11, NUCLEOLIN
  Any process that activates or increases the frequency, rate or extent of transcription of nuclear large rRNA transcript from RNA polymerase I promoter. (Gene Ontology, GO_1901838)
positive regulation of lysosomal membrane permeability: MT3
  Any process that increases the frequency, rate or extent of the passage or uptake of molecules by the lysosomal membrane. (Gene Ontology, GO_0097214)
epithelial cell proliferation involved in prostatic bud elongation: SOX9
  The multiplication of epithelial cells, contributing to the expansion of the primary prostatic bud. (Gene Ontology, GO_0060517)
negative regulation of ribosome biogenesis: MALSU1, NUDT16, PTEN, SHQ1
  Any process that decreases the rate, frequency or extent of ribosome biogenesis. Ribosome biogenesis is the cellular process that results in the biosynthesis of constituent macromolecules, assembly, and arrangement of constituent parts of ribosome subunits. (Gene Ontology, GO_0090071)
regulation of lysosomal membrane permeability: MT3
  Any process that modulates the frequency, rate or extent of the passage or uptake of molecules by the lysosomal membrane. (Gene Ontology, GO_0097213)
negative regulation of cytoplasmic translational elongation: CPEB2, CPEB3
  Any process that stops, prevents or reduces the frequency, rate or extent of cytoplasmic translational elongation. (Gene Ontology, GO_1900248)
regulation of centriole elongation: CHMP2A, VPS4B
  Any process that modulates the frequency, rate or extent of centriole elongation. (Gene Ontology, GO_1903722)
axial mesoderm development: FOXH1, NOG, RPL38
  The process whose specific outcome is the progression of the axial mesoderm over time, from its formation to the mature structure. The axial mesoderm includes the prechordal mesoderm and the chordamesoderm. It gives rise to the prechordal plate and to the notochord. (Gene Ontology, GO_0048318)
